Organism: Mus musculus
Source: Gene Ontology annotations
Aspect: molecular function
Evidence codes: IBA biological aspect of ancestor; IDA direct assay; IEA electronic annotation; IMP mutant phenotype; ISO sequence orthology; ISS sequence or structural similarity; NAS non-traceable author statement

Genes annotated directly (11):
- Eif2ak3: enables, IDA (has input Eif2s1; part of regulation of translation initiation in response to endoplasmic reticulum stress) PMID:14676213
- Prrc2b (proline-rich coiled-coil 2B): enables, ISS; ISO
- Rpl10 (ribosomal protein L10): enables, ISS; ISO
- Prkch (protein kinase C, eta): enables, ISO
- Igf2bp1 (insulin-like growth factor 2 mRNA binding protein 1): enables, IEA; ISO
- Prrc2c (proline-rich coiled-coil 2C): enables, IEA; ISO
- Neurl1a (neuralized E3 ubiquitin protein ligase 1A): enables, IDA PMID:22153079
- Hhex (hematopoietically expressed homeobox): enables, ISO
- Ybx2 (Y box protein 2): enables, IDA PMID:12297523
- Igf2bp2 (insulin-like growth factor 2 mRNA binding protein 2): enables, IMP (part of negative regulation of translation; occurs in brown adipocyte) PMID:25863250
- Prrc2a (proline-rich coiled-coil 2A): enables, IDA PMID:36964127; IEA; ISO

Genes annotated directly: enables, IEA (6):
- Cpeb2 (cytoplasmic polyadenylation element binding protein 2)
- Aire
- Cpeb1 (cytoplasmic polyadenylation element binding protein 1)
- Cpeb3 (cytoplasmic polyadenylation element binding protein 3)
- Rack1 (receptor for activated C kinase 1)
- Cpeb4 (cytoplasmic polyadenylation element binding protein 4)

Genes annotated directly: enables, IBA (4):
Cnbp, Fmr1, Fxr1, Fxr2

Complexes and other annotated entities (6):
- 28S mitochondrial small ribosomal subunit: enables, NAS PMID:27023846
- 39S mitochondrial large ribosomal subunit: enables, NAS PMID:27023846
- 40S cytosolic small ribosomal subunit: enables, NAS PMID:25901680
- 60S cytosolic large ribosomal subunit: enables, NAS PMID:25901680
- 60S cytosolic large ribosomal subunit, striated muscle variant: enables, NAS PMID:25901680
- 60S cytosolic large ribosomal subunit, testis-specific variant: enables, IDA PMID:36517592

Further genes annotated to more specific terms (40):
- Dazl (deleted in azoospermia-like)
- Dhfr (dihydrofolate reductase)
- Patl1 (protein associated with topoisomerase II homolog 1 (yeast))
- Nanos1 (nanos C2HC-type zinc finger 1)
- Samd4 (sterile alpha motif domain containing 4)
- Patl2 (protein associated with topoisomerase II homolog 2 (yeast))
- Cyfip1 (cytoplasmic FMR1 interacting protein 1)
- Paip2b (poly(A) binding protein interacting protein 2B)
- Larp1
- Eif4ebp1
- Paip1 (polyadenylate binding protein-interacting protein 1)
- Serbp1 (serpine1 mRNA binding protein 1)
- Ctif
- Zfp36l3 (zinc finger protein 36, C3H type-like 3)
- Zfp36l2 (zinc finger protein 36, C3H type-like 2)
- Paip2 (polyadenylate-binding protein-interacting protein 2)
- Shmt1 (serine hydroxymethyltransferase 1 (soluble))
- Trim71 (tripartite motif-containing 71)
- Purb (purine rich element binding protein B)
- Dhx29 (DExH-box helicase 29)
- Cirbp (cold inducible RNA binding protein)
- Bc1 (brain cytoplasmic RNA 1)
- Zfp36 (zinc finger protein 36)
- Ireb2 (iron responsive element binding protein 2)
- Tyms (thymidylate synthase)
- Abcf1 (ATP-binding cassette, sub-family F member 1)
- Samd4b (sterile alpha motif domain containing 4B)
- Eif4ebp2
- Pura (purine rich element binding protein A)
- Rara (retinoic acid receptor, alpha)
- Eif4ebp3
- Aco1 (aconitase 1)
- Ifrd2
- Mif4gd (MIF4G domain containing)
- Gigyf2 (GRB10 interacting GYF protein 2)
- Rps27l (ribosomal protein S27-like)
- Zfp36l1 (zinc finger protein 36, C3H type-like 1)
- Dapl1 (death associated protein-like 1)
- Pcbp1 (poly(rC) binding protein 1)
- Boll (boule homolog, RNA binding protein)

GO term: translation regulator activity
Any molecular function involved in the regulation of initiation, activation, perpetuation, repression or termination of polypeptide synthesis at the ribosome.
Identifier: GO:0045182
Parent terms: is a molecular_function
Child terms with annotated genes: translation activator activity (10); translation repressor activity (35)
